# CMP-N-acetylneuraminate biosynthetic process

Organism: Bos taurus
Source: Gene Ontology annotations
Aspect: biological process
Evidence codes: IEA electronic annotation

The chemical reactions and pathways resulting in the formation of CMP-N-acetylneuraminate, a substance composed of 5-(acetylamino)-3,5-dideoxy-D-glycero-D-galacto-non-3-ulosonic acid in glycosidic linkage with cytidine monophosphate.

Genes annotated directly (1):
- CMAS (cytidine monophosphate N-acetylneuraminic acid synthetase): involved in, IEA

Identifier: GO:0006055
Synonyms: CMP-N-acetylneuraminate anabolism; CMP-N-acetylneuraminate biosynthesis; CMP-N-acetylneuraminate formation; CMP-N-acetylneuraminate synthesis
Parent terms: is a nucleotide-sugar biosynthetic process; is a CMP-N-acetylneuraminate metabolic process
